Organism: Danio rerio
Source: Alliance of Genome Resources disease annotations
Evidence codes: IEA electronic annotation

Associated genes (2):
- epoa (erythropoietin a): implicated via orthology, IEA based on EPO (Hsa)
- epob (erythropoietin b): implicated via orthology, IEA based on EPO (Hsa)

Disease: familial erythrocytosis 5
A primary polycythemia characterized by autosomal dominant inheritance that has material basis in heterozygous mutation in the EPO gene on chromosome 7q21.
Identifier: DOID:0080290
Synonyms: ECYT5
Parent terms: is a autosomal dominant disease; is a primary polycythemia
